GO term: tRNA 2'-phosphotransferase activity
Species: Saccharomyces cerevisiae S288C
Database: Gene Ontology annotations
Description: Catalysis of the reaction: 2'-phospho-[ligated tRNA] + NAD+ = mature tRNA + ADP ribose 1'',2''-phosphate + nicotinamide + H2O. This reaction is the transfer of the splice junction 2-phosphate from ligated tRNA to NAD+ to produce ADP-ribose 1'-2' cyclic phosphate.
Identifier: GO:0000215
Parent terms: is a phosphotransferase activity, alcohol group as acceptor; is a catalytic activity, acting on a tRNA
Aspect: molecular function
Evidence codes: IBA biological aspect of ancestor; IDA direct assay; IEA electronic annotation

Genes annotated directly (1):
- TPT1 (tRNA 2'-phosphotransferase): enables, IDA PMID:9148937; IEA; IBA
